regulation of hemostasis
Mus musculus, Gene Ontology annotations

Any process that modulates the frequency, rate or extent of hemostasis.

Identifier: GO:1900046
Parent terms: is a regulation of biological process; is a regulation of body fluid levels
Regulates: regulates hemostasis
Child terms with annotated genes: regulation of blood coagulation (69); negative regulation of hemostasis (45); positive regulation of hemostasis (26)
Aspect: biological process
Evidence codes: IMP mutant phenotype

Genes annotated directly (1):
- Tph1 (tryptophan hydroxylase 1): involved in, IMP PMID:14697203

Further genes annotated to more specific terms (70):
Ubash3b, Anxa5, Klkb1, Tpsab1, F3, Apoh, F2rl1, Tfpi, Ceacam1, Proc, F11, Comp, Apoe, Sh2b3, Vkorc1, Fgg, Tmprss6, Fgb, F7, Gp1ba, Cpb2, Plaur, Pdgfa, Plat, Thbs1,
Psg23, Tspan8, Cd36, Tbxa2r, Kng2, Emilin2, Gp5, Plau, Hrg, Serpine1, Nfe2l2, Serpine2, Fga, Ephb2, Cd9, S100a9, Angpt2, Serpinf2, Kng1, Enpp4, Adamts18, Serpinc1, Cav1, C1qtnf1, Angpt1,
Alox12, Thbd, Adtrp, Pdgfra, F2, F12, Prdx2, Prkg1, Foxa2, Tmx1, Plg, Ano6, Prkcd, Hpse, Pdgfb, F2r, Vwf, St3gal4, Vtn, Anxa2
